Organism: Homo sapiens
Source: Probes & Drugs

Targets (4):
- AMPC: biochemical pActivity 5.05
- FTL (ferritin light chain): biochemical pActivity 4.95
- CASP7 (caspase 7): biochemical pActivity 4.8
- POLB (DNA polymerase beta): biochemical pActivity 4.45

Compound: WAY-643282
